Organism: Homo sapiens
Source: Probes & Drugs

Targets (21):
- ADORA3 (adenosine A3 receptor): biochemical pActivity 5.39
- ADRA2A (adrenoceptor alpha 2A): biochemical pActivity 4.76
- ADRA2C (adrenoceptor alpha 2C): cellular pActivity 5.52
- ADRB2 (adrenoceptor beta 2): cellular pActivity 4.72
- AR (androgen receptor): biochemical pActivity 5.18
- CHRM2 (cholinergic receptor muscarinic 2): biochemical pActivity 6.37
- DRD1 (dopamine receptor D1): biochemical pActivity 5.15
- DRD3 (dopamine receptor D3): biochemical pActivity 5.01
- EGFR (epidermal growth factor receptor): cellular pActivity 4.69
- FYN (FYN proto-oncogene, Src family tyrosine kinase): cellular pActivity 5.95
- HRH2 (histamine receptor H2): cellular pActivity 4.86
- HTR2A (5-hydroxytryptamine receptor 2A): cellular pActivity 5.97
- HTR2B (5-hydroxytryptamine receptor 2B): cellular pActivity 4.83
- HTR2C (5-hydroxytryptamine receptor 2C): cellular pActivity 6.28
- KCNH2 (potassium voltage-gated channel subfamily H member 2): biochemical pActivity 5.72
- LCK (LCK proto-oncogene, Src family tyrosine kinase): cellular pActivity 4.8
- MAPK14 (mitogen-activated protein kinase 14): biochemical pActivity 5.13
- MAPK3 (mitogen-activated protein kinase 3): biochemical pActivity 4.79
- PDE4A (phosphodiesterase 4A): biochemical pActivity 4.71
- PGR (progesterone receptor): biochemical pActivity 5.2
- PTGS1 (prostaglandin-endoperoxide synthase 1): biochemical pActivity 5.46

Compound: tirilazad
